# MAP2K7 (mitogen-activated protein kinase kinase 7)

Organism: Homo sapiens
Source: KEA3, PhosphoNetworks.rawKSI library
Content: substrates found on protein microarrays (PhosphoNetworks)

Substrates (54):
- HLCS (holocarboxylase synthetase)
- LIG1 (DNA ligase 1)
- ATF6 (activating transcription factor 6)
- PRKAR1A (protein kinase cAMP-dependent type I regulatory subunit alpha)
- ZYX (zyxin)
- LZTFL1 (leucine zipper transcription factor like 1)
- MDM4 (MDM4 regulator of p53)
- LRRFIP1 (LRR binding FLII interacting protein 1)
- HSPA2 (heat shock protein family A (Hsp70) member 2)
- TMSB4XP8 (TMSB4X pseudogene 8)
- HCLS1 (hematopoietic cell-specific Lyn substrate 1)
- SAFB2 (scaffold attachment factor B2)
- KHDC4 (KH domain containing 4, pre-mRNA splicing factor)
- MTA1 (metastasis associated 1)
- MPP1 (MAGUK p55 scaffold protein 1)
- XRCC4 (X-ray repair cross complementing 4)
- STUB1 (STIP1 homology and U-box containing protein 1)
- ZNF765 (zinc finger protein 765)
- UBXN1 (UBX domain protein 1)
- AGFG2 (ArfGAP with FG repeats 2)
- PPIE (peptidylprolyl isomerase E)
- ASAP3 (ArfGAP with SH3 domain, ankyrin repeat and PH domain 3)
- NAP1L5 (nucleosome assembly protein 1 like 5)
- BFAR (bifunctional apoptosis regulator)
- GSN (gelsolin)
- MAGEB6 (MAGE family member B6)
- NUP133 (nucleoporin 133)
- EXOSC5 (exosome component 5)
- NNT (nicotinamide nucleotide transhydrogenase)
- CSRP1 (cysteine and glycine rich protein 1)
- HNRNPK (heterogeneous nuclear ribonucleoprotein K)
- ZC3H7A (zinc finger CCCH-type containing 7A)
- UBB (ubiquitin B)
- POP7 (POP7 ribonuclease P/MRP subunit)
- RUVBL2 (RuvB like AAA ATPase 2)
- AK2 (adenylate kinase 2)
- PRDX1 (peroxiredoxin 1)
- HAGH (hydroxyacylglutathione hydrolase)
- EIF4B (eukaryotic translation initiation factor 4B)
- LAS1L (LAS1 like ribosome biogenesis factor)
- KCNIP1 (potassium voltage-gated channel interacting protein 1)
- EXOSC7 (exosome component 7)
- SRXN1 (sulfiredoxin 1)
- RSBN1 (round spermatid basic protein 1)
- PLG (plasminogen)
- UBE2K (ubiquitin conjugating enzyme E2 K)
- CSRP3 (cysteine and glycine rich protein 3)
- CHGB (chromogranin B)
- TRIM21 (tripartite motif containing 21)
- FIP1L1 (factor interacting with PAPOLA and CPSF1)
- ANKS1A (ankyrin repeat and sterile alpha motif domain containing 1A)
- RXRG (retinoid X receptor gamma)
- RBM17 (RNA binding motif protein 17)
- MYRF (myelin regulatory factor)
